# GOBP_PYRIMIDINE_NUCLEOSIDE_METABOLIC_PROCESS

Organism: Mus musculus
Source: MSigDB 2026.2.Mm, GO biological process

pyrimidine nucleoside metabolic process

Members (13):
Cad Cda Cdk1 Dck Dpyd Dtymk Fzr1 Tk1 Tk2 Tymp Upb1 Upp1 Upp2

Exact source: GO:0006213
